YY1 23942234 ChIP-Seq MYOBLASTS AND MYOTUBES Mouse
Mus musculus, Enrichr library ChEA 2022

Study: PMID:23942234
Set type: target genes near binding peaks of a transcription factor in ChIP experiments
Resource: https://maayanlab.cloud/chea3/

Genes (1173):
Aars2, Abca12, Abca5, Abcb8, Abcc5, Abcd2, Abce1, Abhd12, Abl2, Abtb2, Acad11, Acin1, Aco2, Acp2, Actr3b, Actr8, Acyp2, Adamts14, Adarb2, Adcy7, Adcy8, Adk, Adnp, Afg2a, Aftph,
Agbl4, Agps, Ahcyl1, Ahcyl2, Ahi1, Ahnak, Aip, Akap8, Akap8l, Akt1s1, Aldh7a1, Alg1, Alg12, Alg3, Alg8, Alk, Alkbh3, Alkbh8, Amd1, Ampd3, Anapc1, Angel2, Ank3, Ankfy1, Ankrd13c,
Ankrd17, Ankrd37, Ankrd6, Anks1b, Anp32b, Anxa1, Anxa9, Ap2b1, Ap3d1, Apbb2, Apc, App, Appbp2, Arb2a, Arfgap2, Arhgap18, Arid2, Arid4a, Armc6, Armc8, Arnt, Asap1, Asxl1, Ate1, Atf1,
Atf4, Atf7ip, Atg13, Atg14, Atg4d, Atg7, Atp13a1, Atp2b1, Atp6v0a1, Atp6v0c, Atp6v1g2, Atpaf2, Atrx, Atxn10, Atxn2, Aup1, Aven, B4galt3, Bad, Banp, Baz2b, Bbip1, Bbs1, Bbx, Bcas2,
Bcas3, Bcl2l13, Bcl7a, Bclaf1, Bco2, Bdnf, Blk, Bnip1, Bptf, Brd2, Brip1, Brix1, Brpf3, Bsdc1, Btf3, Cacna1e, Cacybp, Camk1d, Capn8, Caprin1, Capza1, Casd1, Cbl, Cbx5, Cc2d2a,
Ccar1, Ccdc117, Ccdc12, Ccdc124, Ccdc142, Ccdc18, Ccdc25, Ccdc43, Ccdc47, Ccdc59, Ccdc71, Ccm2, Ccnk, Cdc23, Cdc26, Cdc45, Cdc50a, Cdh20, Cdk14, Cdk5rap2, Cdk8, Cdkal1, Cdyl, Cenpl, Cenpt,
Cep250, Cep350, Chchd2, Chchd6, Chd2, Chd3, Chd9, Chfr, Chm, Chn1, Chrac1, Cirbp, Clk4, Cln3, Clpb, Cltc, Cnksr3, Cnnm2, Cnot1, Cnot10, Cnot2, Cnot4, Cntln, Cog4, Coil,
Col19a1, Commd9, Cops2, Cops3, Cops4, Cops5, Copz1, Coq6, Coq9, Cox10, Cox7b, Cox7c, Cox8a, Cpe, Cpeb4, Cpsf2, Cpsf6, Cr1l, Cradd, Crisp1, Crk, Crkl, Csde1, Csnk1a1, Cstf1,
Cstf2t, Cstf3, Ctdnep1, Scp2, Ctif, Cuedc2, Cux1, Cwc22, Cwc27, Cxxc1, Cyb5d2, Cyth1, Daam1, Dars2, Daxx, Dcaf15, Dcn, Dctn4, Dcun1d2, Ddc, Ddx17, Ddx23, Ddx39b, Ddx3x, Ddx4,
Ddx41, Ddx47, Ddx51, Dedd, Dek, Deptor, Dgkh, Dhps, Dhx30, Dhx35, Dhx36, Dhx38, Dido1, Dlc1, Dnaja3, Dnajb11, Dnajc11, Dnajc7, Dnajc8, Dnlz, Dnmt3a, Dnmt3b, Dnttip2, Dohh, Dolk,
Dot1l, Dpagt1, Dpf2, Dph1, Dph3, Dpy30, Dpyd, Drc8, Dtnb, Dtnbp1, Dtx4, Dus3l, Ech1, Eci1, Eef1a1, Eef1e1, Eef2, Efcab5, Efhb, Efr3b, Ehd3, Eif2b5, Eif2s1, Eif3b, Eif3e,
Eif3f, Eif3h, Eif4a1, Eif4b, Eif4g2, Eif4h, Eif5, Elp4, Emg1, Ensa, Ep300, Epb41l4a, Epc1, Ephx4, Epn2, Eral1, Ercc8, Erh, Eri3, Esco1, Esco2, Etaa1, Etv1, Ewsr1, Exd2,
Exoc4, Exoc6b, Exoc7, Exosc10, Exosc2, Fabp12, Faf2, Fahd1, Fam193b, Fam98a, Fancb, Fancl, Fars2, Farsa, Fastk, Fastkd2, Fbln5, Fbrsl1, Fbxl18, Fbxl19, Fbxo28, Fbxo36, Fbxo4, Fem1a, Fig4,
Filip1l, Fiz1, Fkbp6, Fktn, Fnbp4, Fndc1, Fndc3b, Fpgs, Fscn1, Ftsj3, Fubp1, Fuz, Fxr1, Gabpa, Gabpb2, Gabrg3, Gad2, Gadd45gip1, Galc, Gdi1, Git2, Gk5, Glg1, Glis1, Glis3,
Glyr1, Gmds, Gnai1, Gnai3, Gnl3l, Gnpat, Gon4l, Gosr1, Gpatch3, Gpatch4, Gpatch8, Gpbp1, Gpbp1l1, Gpc6, Gphn, Gpn1, Gpr107, Gpr155, Gpx8, Gramd1b, Gripap1, Grwd1, Gtf2h3, Gtf3c2, Gtf3c6,
Gtpbp8, Gusb, Gys2, Hapln1, Hbs1l, Hcfc1, Hdac2, Hdlbp, Heatr5a, Heatr6, Hemk2, Hif1an, Hipk1, Hivep1, Hmgxb4, Hnrnpa2b1, Hnrnpc, Hnrnpk, Hnrnpm, Hnrnpul1, Hpse2, Hsd17b10, Hsf1, Hspa9, Hspbp1,
Htatsf1, Htr7, Htt, Idh3b, Ift80, Igbp1, Imp4, Impg2, Ing4, Inhba, Ino80b, Inpp4b, Insc, Ints6, Ints8, Ints9, Intu, Ipcef1, Ipo8, Ippk, Iqch, Iqub, Isca2, Itfg1, Itm2b,
Iws1, Jarid2, Jmjd1c, Kat5, Katnb1, Kcnh1, Kcnip4, Kcnq3, Kcnq5, Kcnt2, Kdm2a, Kdm3a, Kdm5c, Kdm6a, Kidins220, Kif15, Kif20a, Kif5b, Klhl5, Kpna6, Kptn, Krt36, Krt86, L3mbtl3, Lama3, Lamc1,
Lars2, Lef1, Lemd2, Lgals9, Lhfpl2, Lin28b, Lin52, Lin7a, Lin9, Lipk, Lipn, Lman1, Lnpep, Lonp1, Lpcat3, Lrch1, Lrguk, Lrp12, Lrrtm3, Lsm3, Lsm7, Ltbp1, Luc7l3, Lum, Lyrm7,
Macf1, Madd, Maea, Maml1, Manf, Map1lc3b, Map2k5, Mapk8, Mark3, Matr3, Mau2, Mcm10, Mcm5, Mcmbp, Mdc1, Med1, Med13, Med21, Med24, Med25, Med27, Med4, Med6, Mef2a, Mef2c,
Meis1, Meis2, Met, Metap1d, Mettl16, Mettl3, Mettl4, Mettl9, Mff, Mfn1, Mfsd8, Mgam, Mipol1, Mmadhc, Mocs3, Morf4l1, Morf4l2, Morn4, Mospd3, Mpdu1, Mphosph6, Mrpl1, Mrpl11, Mrpl18, Mrpl19,
Mrpl2, Mrpl21, Mrpl22, Mrpl24, Mrpl27, Mrpl32, Mrpl35, Mrpl36, Mrpl37, Mrpl38, Mrpl42, Mrpl45, Mrpl46, Mrpl47, Mrpl48, Mrpl49, Mrpl50, Mrpl52, Mrpl9, Mrps10, Mrps14, Mrps15, Mrps18a, Mrps18b, Mrps18c,
Mrps27, Mrps30, Mrps35, Mrps7, Mrps9, Mrrf, Mms19, Msi2, Mtch2, Mtf2, Mtfp1, Mtmr10, Mto1, Mtx1, Mtx3, Mybbp1a, Myl6, Mylk4, Mynn, Myo10, Myo3a, Myocd, N4bp1, N4bp2l2, Naa15,
Naa25, Naca, Nacc2, Nagpa, Napepld, Narf, Nav3, Nbas, Nbr1, Ncaph2, Ncf2, Ncor1, Ncs1, Ndc80, Ndrg3, Ndufa2, Ndufa3, Ndufa9, Ndufb8, Ndufc1, Ndufs1, Ndufs2, Ndufs4, Ndufs6, Ndufs7,
Ndufs8, Necab1, Necap1, Negr1, Nell2, Nf1, Nfe2l1, Nfib, Nfic, Nfix, Nfyc, Ngdn, Nkain2, Nkain3, Nmt1, Nmt2, Nob1, Nol11, Notch2, Nptn, Nsd1, Nsf, Nsfl1c, Nsl1, Nsun2,
Ntn5, Nubpl, Nudcd3, Nudt21, Nufip2, Nup155, Nup160, Nup205, Nup35, Nup50, Nup88, Nus1, Oaz1, Odf2, Ogdh, Os9, Osbp2, Osbpl11, Osbpl9, Otub1, Oxa1l, Pafah1b1, Pak3, Pak4, Pank4,
Pappa2, Pard3, Pask, Pcdh15, Pcf11, Pcgf1, Pcgf5, Pcif1, Pcnp, Pcnt, Pdcd2l, Pde4d, Pde4dip, Pdhb, Pdhx, Pds5a, Pds5b, Pdss1, Pdss2, Peg3, Pelp1, Pepd, Pex14, Pex19, Pex7,
Pfdn1, Pfdn2, Pfdn4, Pfdn5, Pggt1b, Phf12, Phf14, Phf8, Pias1, Pias4, Pick1, Pigk, Pigu, Pik3c3, Pikfyve, Pip5k1a, Pla2g6, Plcb1, Plec, Plod3, Pnpla6, Pnpt1, Pnrc1, Poglut1, Pogz,
Pole4, Rpa2, Polr1c, Polr2a, Polr2d, Polr3d, Polr3k, Pou1f1, Pou2f1, Ppil4, Ppm1g, Ppp1cc, Ppp1r10, Ppp1r12a, Ppp1r12b, Ppp1r14c, Ppp1r15b, Ppp1r8, Ppp6c, Ppp6r3, Pprc1, Ppt1, Ppwd1, Prcc, Prdm4,
Prdx3, Preb, Prelid1, Prepl, Prkaa1, Prkag2, Prkar1b, Prkcsh, Prmt1, Prmt5, Prmt7, Prpf38a, Prpf38b, Prpf8, Prpsap1, Prr14, Prr5l, Prrc2c, Prrx2, Cap1, Prune2, Psma2, Psmb1, Psmb5, Psmb6,
Psmb7, Psmc3, Psmc5, Psmc6, Psmd1, Psmd7, Pspc1, Ptbp1, Ptcd3, Ptk2, Ptma, Ptpra, Ptprd, Ptprm, Ptrh1, Puf60, Pum1, Pus3, Tns1, Qrich1, Qrsl1, Qtrt1, Rab14, Rab1b, Rab28,
Rab3gap1, Rabgap1l, Rabl3, Rac1, Racgap1, Rad21, Raf1, Rala, Ralgapa2, Ralyl, Ranbp10, Ranbp2, Ranbp3, Rapgef1, Rbbp4, Rbfox2, Rbl1, Rbm12, Rbm15, Rbm19, Rbm25, Rbm26, Rbm27, Rbm28, Rbm39,
Rbm4, Rbm8a, Rbx1, Rcan1, Rer1, Rexo1, Rfc4, Rfx3, Rgs20, Rhbdd3, Rims2, Riok3, Rnf114, Rnf13, Rnf135, Rnf169, Rnf24, Rnf26, Rnf44, Rngtt, Rpap1, Rpf1, Rpf2, Rpl12, Rpl13a,
Rpl18, Rpl22, Rpl22l1, Rpl23a, Rpl3, Rpl30, Rpl35a, Rpl36, Rpl4, Rpl7l1, Rpp30, Rprd2, Rps11, Rps26, Rps27, Rps28, Rps3, Rps6kb2, Rptor, Rpusd4, Rrm1, Rrm2b, Rrp15, Rrp7a, Rspry1,
Rsrc2, Rufy1, Rundc1, Safb, Safb2, Sap30bp, Sar1b, Sarnp, Sars2, Sart1, Sart3, Sass6, Sbf1, Sbno2, Scfd1, Scyl1, Scyl3, Sdf4, Sdhb, Sdhc, Sec23b, Sec23ip, Sec24b, Sec62, Sema3c,
Sema3d, Sema3e, Sema5a, Sla, Serbp1, Serp1, Aig1, Sf3a1, Sf3b2, Sf3b3, Sfpq, Sfswap, Sfxn1, Sgcd, Sgk1, Sgms1, Sh3bp5l, Sh3rf3, Shisa9, Sin3b, Sirt1, Sirt2, Skap2, Slamf9, Slc17a5,
Slc25a26, Slc25a44, Slc26a7, Slc2a9, Slc38a1, Slc39a14, Slc39a7, Slc39a9, Slc45a3, Slc4a10, Slc5a6, Slc8a3, Slmap, Smarca4, Smarcb1, Smarcd1, Smc4, Smcr8, Smg5, Smndc1, Smyd3, Smyd5, Snd1, Snrnp35, Snw1,
Snx1, Snx13, Snx17, Snx4, Snx5, Socs5, Son, Sorbs1, Sorbs2, Sorcs1, Sox5, Sp1, Spag7, Spats2, Spats2l, Spc24, Spcs2, Specc1, Spef1, Spg11, Sphk2, Spink13, Spns1, Spryd4, Srd5a2,
Srgap3, Srp68, Srrm2, Srsf1, Srsf2, Srsf3, Ssr4, St6gal1, St7l, Steap2, Stk11, Stk40, Stub1, Suclg2, Sumf1, Sumo2, Supt5, Supt7l, Surf2, Suv39h1, Suv39h2, Sybu, Syf2, Synpo2, Syt1,
Sytl3, Tab1, Tab3, Tacr1, Taf2, Taf3, Taf5, Taf6, Taf8, Taok1, Taok2, Tardbp, Tbc1d14, Tbc1d15, Tbc1d21, Tbc1d22b, Tbc1d5, Tbcc, Tbrg4, Tcerg1, Tcf4, Tcf7l1, Tcp11l1, Tctn2, Tet2,
Tex14, Tgds, Tgfb2, Thap1, Thap2, Thap3, Thoc1, Thoc2, Thtpa, Tia1, Tial1, Timm17a, Timm22, Timm44, Timm50, Tjap1, Tlk1, Tlk2, Tm2d1, Tm9sf4, Tmed10, Tmed9, Tmem101, Tmem11, Tmem126b,
Tmem131, Tmem168, Tmem17, Tmem200a, Tmem209, Tmem59, Tmem62, Tmprss12, Tmprss15, Tmprss7, Tnks, Tnks2, Tnpo3, Tnrc6b, Tob2, Tomm22, Tomm40l, Topors, Tor1a, Lcp1, Tpcn1, Tpm3, Tra2a, Tra2b, Trak2,
Trappc8, Trdn, Trip11, Trip4, Trit1, Trmt1, Trpm8, Tsc1, Tsr1, Tssk6, Ttc17, Ttc19, Ttc27, Ttll11, Tuba1a, Tuba1b, Tubgcp6, Txndc15, Txnrd2, Tyw1, Tyw2, Tyw3, Uba1, Uba3, Ubap1,
Ubb, Ube2g1, Ube2j2, Ube2l3, Ube2s, Ube2v2, Ube3a, Ube3b, Ube4b, Uba52, Ubiad1, Ubl7, Ubn2, Ubr3, Ubr4, Ubxn11, Uchl5, Ufc1, Unc119b, Unc5d, Upf3b, Uqcrb, Uqcrc1, Uqcrh, Urm1,
Urod, Use1, Usf1, Usp21, Usp31, Usp38, Usp54, Utp20, Vav3, Vcan, Vdr, Vgll4, Vma12, Vmp1, Vps11, Vps33a, Vps52, Vps53, Vti1a, Wac, Wars2, Wbp11, Wdr13, Wdr18, Wdr33,
Wdr46, Wdr48, Wdr75, Wdr77, Wdr82, Wipf2, Wiz, Wsb1, Wwp1, Xkr6, Xpo4, Xpo6, Xpo7, Yars2, Ydjc, Yif1a, Yme1l1, Yod1, Ythdf3, Ywhae, Yy1, Zbtb11, Zbtb17, Zbtb40, Zc3h11a,
Zc3h4, Zc3h6, Zc3h7a, Zc3hc1, Zcchc10, Zcchc4, Zcchc8, Zcwpw1, Zdhhc17, Zfat, Zfhx4, Pex1, Zfp37, Zfyve26, Zg16, Zhx1, Zhx2, Zmat2, Znhit3, Zranb2, Zswim1, Zzz3
